Organism: Homo sapiens
Source: Harmonizome dataset HuBMAP ASCT+B Augmented with RNA-seq Coexpression
Set type: cell type
Association: gene-cell type associations from curated genetic association studies
Measurement: association by various assays and literature curation

Genes (12):
TREML1 GATA1 TUBB1 PADI4 PTCRA ITGA2B GP9 LY6G6E LY6G6F PF4V1 PPBP PF4

Set: Spleen_CT1_Platelet
